Transcription factor: LTF (lactotransferrin)
Species: Homo sapiens
Database: ChEA3 tissue library, liver
Content: genes co-expressed with the factor in samples of this tissue

Co-expressed genes (300):
DEFA1B, ELANE, AZU1, KLF2, MMP9, MMP25, PRTN3, IGHV3-72, DEFA3, CEBPE, CTSG, PRRT4, CA1, MLNR, OSM, DEFA1, PGLYRP1, C5AR1, RETN, DEFA4, MPO, OR2B11, CH17-60O17.7, SLC11A1, MTCYBP22,
SPI1, EGR4, OTUD1, MMP8, IGHV3-54, RP11-1166P10.8, HK3, IGHJ3P, DOK3, BPI, GPR84, SLC38A9, NCF1B, OSCAR, RAB44, NCF1, NLRP3, PRAM1, LLNLF-173C4.2, IGHV3-7, GPR132, IL1B, FBXL14, IGHG2, RP11-229P13.27,
FMNL1, IGHA2, WAS, C15orf40, IL1R2, FCAR, RP11-192H23.4, IGHV3-71, F8A2, NTNG2, LMTK1, CFAP144P2, IGHV3OR16-9, LILRB2, LILRB3, CD83, CSF3R, RELT, CEACAM4, IGHV3-25, IRS2, IGHJ2P, APOBR, IGLV3-6, IGHJ3,
GMIP, NFAM1, IGHJ1, FOSB, MXD1, ITGAM, FUT7, CCL3L3, CEBPB, FPR2, IGHV3-76, MS4A3, CTB-14A14.1, TNK2, GPR15, IGHV3-35, TNF, RP1-85D24.3, PLK3, EGR1, AC018755.18, FOLR3, MEFV, RASGRP4, IGHV3OR16-16,
IGHV3-23, AC010184.1, IGLV8-61, IGLV7-43, IGHJ2, SERPINB10, FPR1, NCF1C, HCK, IGHA1, MAP1S, ITGAX, IGHV3-47, RP1-229K20.5, IGHV2OR16-5, IGHV4-4, SEMA6B, SLC15A3, RGL4, TLNRD1, HLA-DPA2, KLF4, TNFAIP3, IGLV10-54, RP11-398A8.2,
FAM157A, IGHV3-19, IGKV7-3, NCF4, ARHGAP4, MIDN, GPR27, PLEKHO2, LRRC25, IGHV3-6, IGHV3-38, CXCR1, HBD, CEACAM8, ATP2A3, CSF2RB, CCDC88B, IGHV3-60, CLEC4E, RP11-644F5.17, AP5B1, B3GNT8, JUN, SLC43A2, IGHJ4,
TAMALIN, IGHM, NR4A1, CCRL2, SH2B2, RP11-326K13.2, IGHD3-22, ARRB2, NLRP12, RP11-361F19.1, ALOX5, IGHV1-45, RGS19, PADI2, IGHV5-51, AGAP2, CD177, MARK2P14, ZCCHC13, ACOD1, IGHEP1, IGHV3-75, IER5, OR1I1, FRAT1,
CH17-212P11.4, RP5-1125M8.3, STX11, LL22NC03-88E1.18, CH17-224D4.2, EHD1, C10orf55, CEND1P1, RIN3, RNASE2, RP5-892F13.2, TREM1, IGHV3-52, ZC3H12A, AC005040.3, TRIM77BP, IL17RA, IGKV1-22, BAG3, PNPLA1, ADGRG3, EIF4A3P1, JAK3, SEMA4A, CCL3L1,
SLC4A1APP2, IGHV3-66, IGHV3-41, ELL, PEAK3, ZNF877P, IGKV2-38, FGD2, HSPA7, CAMP, NCF2, FCN1, PRSS57, VSIR, IGHJ5, PLAUR, ZYX, DEDD2, IGHV3-15, MTND1P18, CYTH4, IER2, TRPM2, CFP, IGHV3-74,
DEFT1P, RP11-326A19.2, MYO1F, LINGO3, TRBV23OR9-2, DYNLT4, FCGR3B, GRK6, IGHV3-62, IGHVII-22-1, IGLJ3, CD163, CLEC5A, OLIG1, KNOP1P3, RP11-815I9.3, BCL2A1, FGR, ABCA13, SHKBP1, MOB3A, SIRPB1, NRROS, ASTL, IL10,
ATG2A, RP11-65B23.3, RP11-74D3.2, OR6K3, RP11-476J6.1, MAFB, RP11-12A2.1, TNFRSF1B, IGHV3OR16-13, ADORA2A, SIGLEC5, RP5-1136G13.1, MEF2B, IGLV3-27, IMMP1LP3, IGLV3-9, OR6N1, AC103563.5, CXCR2, CTD-2135J3.4, LILRA2, NFKBID, KLHL21, OR4F6, SF3A2,
KRTAP17-1, IGKV2-24, CH17-224D4.1, VAV1, AC008984.5, CH17-128G5.1, CORO7, RP11-226F19.1, LCP2, FCHO1, PIK3R5, RNASE3, FRAT2, ICAM3, TRBV5-3, ABTB1, RASSF2, VN1R96P, EPX, RNF144B, C16orf54, SOWAHD, USP17L13, LSP1, PFKFB3
